dilated cardiomyopathy 2E
Mus musculus, Alliance of Genome Resources disease annotations

A dilated cardiomyopathy that is characterized by neonatal or early childhood onset of dilated cardiomyopathy, with rapid progression to cardiac failure and death unless patients undergo cardiac transplantation and that has material basis in homozygous or compound heterozygous mutation in the JPH2 gene on chromosome 20q13.

Identifier: DOID:0081161
Synonyms: CMD2E
Parent terms: is a autosomal recessive disease; is a dilated cardiomyopathy
Evidence codes: IEA electronic annotation

Associated genes (1):
- Jph2 (junctophilin 2): implicated via orthology, IEA based on JPH2 (Hsa)
